Organism: Homo sapiens
Source: miEAA, miRPathDB GO Biological process mature

microRNAs (4):
hsa-miR-200c-3p, hsa-miR-21-5p, hsa-miR-451a, hsa-miR-5007-3p

microRNA set: regulation of dendritic spine morphogenesis
